GOBP_LYSOSOMAL_LUMEN_ACIDIFICATION
Mus musculus, MSigDB 2026.2.Mm, GO biological process

lysosomal lumen acidification

Exact source: GO:0007042

Members (17):
Snapin, Grn, Cln3, Cln6, Creg1, Ccdc115, Tmem106b, Atp6ap2, Lamp1, Tmem199, Atp6v0c, Lamp2, Atp6v1h, Vma21, Ppt1, Tmem9, Cln5
